Phenotype: glutathionuria
Species: Mus musculus
Database: Mouse Genome Informatics, Mammalian Phenotype annotations of single-gene genotypes
Description: elevated concentrations of the reducing agent glutathione in urine
Identifier: MP:0013730
Synonyms: increased urine glutathione level; increased urine GSH level
Parent terms: is a aminoaciduria; is a increased glutathione level

Genes whose perturbation gives this phenotype (1):
- Ggt1 (gamma-glutamyltransferase 1): Ggt1<enu1>/Ggt1<enu1> PMID:9139708
